SSN8 (cyclin-dependent protein serine/threonine kinase regulator SSN8)
Saccharomyces cerevisiae, TFLink, small- and large-scale evidence

Targets (640):
AAC1, AAC3, ACO1, ACO2, ADA2, ADE8, ADP1, ADR1, ADY4, AFT1, AGE1, AGP1, AHP1, AIM25, AIM29, AIM36, ALD6, AMD2, AMN1, ANB1, ANP1, APE1, API2, APL4, APS3,
APT2, AQR1, ARA2, ARB1, ARG80, ARO3, ARO8, ASF1, ASI1, ASK1, ASK10, ASN2, ATG19, ATG27, ATG31, ATG39, ATG41, ATP1, ATP25, AVT2, BAP2, BAP3, BBP1, BCH2, BDF1,
BMT5, BOP3, BTN2, BUD20, BUD22, BUD25, BUD31, BUD7, BUD9, BUR6, CAP1, CAR1, CAR2, CAX4, CBT1, CCA1, CCT6, CCW12, CCW14, CCW22, CDC14, CDC26, CDC42, CDC55, CHD1,
CHS7, CIN1, CIN5, CIS3, CIT1, CKS1, CLB1, CLB2, CLB5, CLB6, CLN1, CLN2, CLN3, CLU1, COA2, COG2, COG8, COQ6, COR1, COS111, CPA1, CRH1, CSI2, CSR2, CTK2,
CTO1, CTR2, CUP9, CWP2, CYC1, CYC8, CYR1, CYT1, CYT2, DCD1, DCV1, DDR2, DFR1, DIA3, DIF1, DOT6, DPH6, DSE2, DUR1, DUS3, ECL1, ECM12, ECM13, ECM33, EFB1,
EGH1, EIS1, ENO1, ENV9, ERG1, ERG11, ERG25, ERG3, ERG5, ERP2, ERV14, ERV15, ERV29, EST3, EXG1, FAR3, FAS1, FBP1, FCF1, FDO1, FET3, FKS1, FKS3, FMP25, FMP48,
FPR4, FRE8, FRS2, FTR1, FUI1, FUN19, FYV6, GAC1, GAS1, GAT1, GAT2, GCD6, GCG1, GCN20, GCN4, GDI1, GDS1, GIC2, GID8, GIP3, GIS4, GLD1, GLG2, GLN1, GLY1,
GMC1, GND2, GNP1, GPA2, GPC1, GPD1, GPD2, GPH1, GPR1, GRX3, GTS1, GUP2, GUT1, GUT2, HAA1, HAP1, HAP4, HAS1, HCM1, HEM12, HHF1, HHT1, HHY1, HIS2, HIT1,
HKR1, HMS1, HMS2, HOF1, HOG1, HOM6, HOR7, HRI1, HSL1, HSL7, HSP12, HSP42, HXT3, HYM1, HYP2, ICS2, IDH2, IES6, IMO32, INO1, INP1, INP2, IPT1, IRC11, IRC15,
ISC10, ISD11, ISU1, JJJ2, KAE1, KCC4, KEX1, KNH1, KNS1, KRE33, KRE6, LAC1, LAG2, LEU2, LSM4, LSM5, LSM8, LYS12, LYS20, MAD1, MAM3, MCD4, MCM1, MCM3, MDH1,
MDH2, MDJ1, MDM31, MDM38, MDV1, MDY2, MET13, MET17, MIC19, MIM1, MIP6, MIT1, MLH2, MLP1, MMS21, MNL1, MNN1, MNN4, MNT3, MON1, MOT3, MRM2, MRP13, MRPL10, MRPL15,
MRPL28, MRPL3, MRPS35, MSB2, MSH4, MSN2, MSN4, MSP1, MSS1, MTC7, MTR3, MUD1, NAT2, NCA3, NDE1, NDL1, NMA1, NOT5, NPR3, NRG2, NTC20, NTG1, NUP120, NUP192, NUP2,
OCA5, OLE1, OM14, OPI11, OST5, PAN1, PCL1, PCL2, PCM1, PDR15, PDR16, PDR5, PDS5, PEP5, PET54, PEX1, PEX25, PEX27, PFS1, PGK1, PGM1, PHM8, PHO23, PHO4, PIL1,
PIM1, PIR1, PMA1, PMD1, PMP1, PMP3, PMT7, POL32, POP3, POP5, PPN1, PPT1, PRB1, PRE1, PRE2, PRE7, PRK1, PRM8, PRP6, PRY1, PSA1, PSH1, PTP3, PTR2, PTR3,
PUB1, PUT1, PUT4, PYC1, QDR2, RAD16, RAD7, RAP1, RBA50, RCF2, REC8, RFT1, RGI2, RGL1, RGS2, RHB1, RHO3, RHO5, RKI1, RKR1, RNH203, RNR2, RNR4, ROX1, RPA135,
RPA34, RPC10, RPC17, RPD3, RPH1, RPI1, RPL11A, RPL11B, RPL12A, RPL13B, RPL15B, RPL16B, RPL17B, RPL18A, RPL18B, RPL19A, RPL1B, RPL21A, RPL23A, RPL24B, RPL25, RPL26A, RPL27A, RPL27B, RPL28,
RPL2B, RPL31B, RPL34B, RPL35A, RPL36B, RPL38, RPL39, RPL40B, RPL41A, RPL41B, RPL42B, RPL6A, RPL6B, RPM2, RPN4, RPS0A, RPS0B, RPS10A, RPS11B, RPS16A, RPS17A, RPS17B, RPS18A, RPS19A, RPS19B,
RPS1A, RPS1B, RPS2, RPS22A, RPS23A, RPS24A, RPS25A, RPS25B, RPS26A, RPS26B, RPS27B, RPS30A, RPS30B, RPS4A, RPS4B, RPS6A, RPS6B, RPS7A, RPS9B, RPT2, RRD1, RRN6, RRT15, RSB1, RSM26,
RSM27, RSM7, RTA1, RTS1, SAT4, SBA1, SCW10, SCW11, SDS23, SEC39, SEC59, SEC7, SED1, SEM1, SER1, SES1, SFG1, SFK1, SFP1, SGO1, SGT2, SGV1, SIM1, SIS2, SIZ1,
SKN1, SLM4, SLO1, SLS1, SLU7, SLX5, SLY1, SMC2, SMF1, SMT3, SNA2, SND1, SNF11, SNQ2, SNX4, SOK2, SOP4, SPB1, SPO19, SPO20, SPO24, SPO74, SPT7, SPT8, SRF1,
SRL1, SSA1, SSM4, SSP120, STE23, STE6, SUA5, SUE1, SVP26, SVS1, SWC3, SWI1, SWI4, TAL1, TAT1, TBF1, TCB1, TCM62, TDA1, TDA3, TDH3, TEC1, TEF1, TEM1, TEN1,
TES1, TFA2, TGL2, THI20, THI4, TIF4631, TIM10, TIM12, TIM13, TKL2, TMA10, TOS2, TOS6, TPO1, TPO2, TRM12, TRM13, TRS120, TRS31, TRX1, TSR4, TVP15, TY1A-A, TY1A-DR2, TY1A-DR3,
TY1A-DR4, TY1A-DR5, TY1A-GR3, TY1A-LR3, TY1A-LR4, TY1A-ML1, TY1A-ML2, TY1A-MR1, TY1A-NL1, TY1A-OR, TY1A-PL, TY1A-PR1, TY1A-PR3, TY1B-DR3, TY1B-DR4, TY1B-DR5, TY1B-GR3, TY1B-LR3, TY1B-ML1, TY1B-ML2, TY1B-MR1, TY1B-NL1, TY1B-OR, TY1B-PL, TY1B-PR1,
TY1B-PR3, TY2A-DR1, TY2A-DR3, TY2A-F, TY2A-OR1, TY2B-DR1, TY2B-DR3, TY2B-F, TY2B-OR1, TY3A-G, TY3B-G, TY4A-H, TY4A-J, TY4B-H, TYE7, TYW3, UBA2, UBC8, UBP9, UBX6, UFO1, UGA4, UGO1, URA1, URA10,
URA2, URA4, UTH1, UTP20, UTP22, UTP6, UTR2, UTR5, VHR1, VMA3, VMA5, VMA6, VMS1, VOA1, VPH2, VPS53, VPS71, VPS73, VPS8, WSC2, WSC4, WTM1, YAP3, YAP6, YCS4,
YGK1, YGK3, YHP1, YKU70, YKU80, YML6, YNG1, YOP1, YOX1, YRF1-1, YRF1-5, YRF1-6, YVC1, ZEO1, ZPR1
